Phenotype: Coronary artery stenosis
Species: Homo sapiens
Database: Human Phenotype Ontology gene annotations
Description: Abnormal narrowing of the coronary artery.
Identifier: HP:0005145
Synonyms: Narrowing of coronary artery
Parent terms: is a Abnormal coronary artery morphology

Genes with this phenotype in their diseases (6):
- ABCA1 (ATP binding cassette subfamily A member 1): Tangier disease (ORPHA:31150, frequent)
- DYRK1B (dual specificity tyrosine phosphorylation regulated kinase 1B): abdominal obesity-metabolic syndrome 3 (OMIM:615812)
- ELN (elastin): Williams-Beuren syndrome (OMIM:194050, frequent)
- MLXIPL (MLX interacting protein like): Williams-Beuren syndrome (OMIM:194050, frequent)
- PNPLA2 (patatin like domain 2, triacylglycerol lipase): Primary triglyceride deposit cardiomyovasculopathy (ORPHA:565612, frequent)
- YY1AP1 (YY1 associated protein 1): grange syndrome (OMIM:602531, occasional)
